# oxidized base lesion DNA N-glycosylase activity

Organism: Schizosaccharomyces pombe
Source: Gene Ontology annotations
Aspect: molecular function
Evidence codes: IEA electronic annotation

Catalysis of the removal of oxidized bases by cleaving the N-C1' glycosidic bond between the target damaged DNA base and the deoxyribose sugar. The reaction releases a free base and leaves an apurinic/apyrimidinic (AP) site.

Genes annotated directly (2):
- myh1 (DNA adenine glycosylase Myh1): enables, IEA
- nth1 (DNA endonuclease III): enables, IEA

Identifier: GO:0000702
Parent terms: is a DNA N-glycosylase activity
Child terms with annotated genes: oxidized pyrimidine nucleobase lesion DNA N-glycosylase activity (1); oxidized purine nucleobase lesion DNA N-glycosylase activity (2)
